Organism: Homo sapiens
Source: Enrichr library Elsevier Pathway Collection
Set type: genes taking part in a curated pathway
Resource: http://www.transgene.ru/disease-pathways/

Genes (44):
SFTPD, IL1B, SFTPA1, MAPK8, TIRAP, JAK1, MAPK1, SIRPA, IRAK1, LY96, MAP3K1, MAPK3, CD200, MRC1, IRAK4, JUN, IL18, JAK2, TLR2, TRAF6, MAP2K1, TLR4, IL10RA, FOS, CXCL8,
NFKBIA, IL6, MAP2K7, MAP2K2, DOK2, CD200R1, RHOA, RASA2, TNF, MIR146B, STAT3, IL10RB, MYD88, PTPN6, IL1A, SOCS3, CD14, IL10, MAP3K7

Gene set: Alveolar Macrophage Negative Regulation Declined in COPD
